Organism: Homo sapiens
Source: miEAA, miRTarBase mature

microRNAs (24):
- hsa-miR-1200
- hsa-miR-15a-5p
- hsa-miR-15b-5p
- hsa-miR-16-5p
- hsa-miR-18a-5p
- hsa-miR-195-5p
- hsa-miR-3692-3p
- hsa-miR-378a-5p
- hsa-miR-424-5p
- hsa-miR-4261
- hsa-miR-4422
- hsa-miR-4509
- hsa-miR-4744
- hsa-miR-497-5p
- hsa-miR-6731-3p
- hsa-miR-6758-5p
- hsa-miR-6783-5p
- hsa-miR-6835-3p
- hsa-miR-6838-5p
- hsa-miR-6856-5p
- hsa-miR-7844-5p
- hsa-miR-922
- hsa-miR-92a-3p
- hsa-miR-943

microRNA set: GABPA
